# prostate bud

Organism: Mus musculus
Source: Alliance of Genome Resources curated wild-type expression
Aspect: anatomical structure

The prostate bud (syn: prostatic bud, prostate gland bud) (TS:24-TS:27). Androgens produced by the male, leads to the formation of numerous prostate buds, which develop from the epithelium of the pelvic urethra in distinct locations. Anterior and dorsal prostatic buds are the first to emerge at E16.5 (TS:24) and later lateral and ventral buds at E17.5 (TS:25). Prostate buds emerge from the epithelium in the location of the mesenchymal pads. Comprised of epithelium of prostate bud (derived from the urogenital sinus epithelium) and peri-prostatic mesenchyme of prostate bud. Epithelial layer of prostate bud is selectively marked by Wnt10b (E17 to P0, in all prostate bud regions) and is also marked by Nkx3-1 at E16 to P0 (also expressed in urethral gland buds, E16 to P0). In the prostate gland, Bmp2 is selectively expressed by epithelium of ventral prostate bud at E17. Prostate bud formation is complete by E18.5 (TS:26) and elongation and differentiation continues after birth. The different prostate bud regions show differences in size, patterning and location.

Genes expressed here (97):
- Acta2 (actin alpha 2, smooth muscle, aorta): (TS25, RNA in situ)
- Actg2 (actin, gamma 2, smooth muscle, enteric): (TS25, RNA in situ)
- Apobec2 (apolipoprotein B mRNA editing enzyme, catalytic polypeptide 2): (TS25, RNA in situ) PMID:23920106
- Ar (androgen receptor): (TS25, immunohistochemistry) PMID:11735006
- Axin1 (axin 1): (TS27, RT-PCR) PMID:16378759
- Axin2 (axin 2): (TS25, RNA in situ)
- Baz2a (bromodomain adjacent to zinc finger domain, 2A): (TS25, RNA in situ)
- Bmi1 (Bmi1 proto-oncogene, polycomb ring finger): (TS25, RNA in situ)
- Bmp2 (bone morphogenetic protein 2): (TS25, RNA in situ)
- Cd24a (CD24a antigen): (TS25, RNA in situ)
- Cd44 (CD44 antigen): (TS25, RNA in situ)
- Cdh1 (cadherin 1): (TS25, RNA in situ) PMID:24503032; (TS25, RNA in situ); 2 more
- Ctnnb1 (catenin beta 1): (TS27, RT-PCR) PMID:16378759
- Dcn (decorin): (TS27, RT-PCR) PMID:29368411
- Ddr2 (discoidin domain receptor family, member 2): (TS25, RNA in situ)
- Dnmt1 (DNA methyltransferase 1): (TS27, RNA in situ); (TS25, RNA in situ) PMID:23920106; 4 more
- Dnmt3a (DNA methyltransferase 3A): (TS25, RNA in situ); (TS27, RNA in situ); 2 more
- Dnmt3b (DNA methyltransferase 3B): (TS26, RNA in situ); (TS25, RNA in situ)
- Eaf2 (ELL associated factor 2): (TS25, RNA in situ)
- Edar (ectodysplasin-A receptor): (TS25, RNA in situ) PMID:22898663; (TS25, RNA in situ); 2 more
- Elf3 (E74-like factor 3): (TS25, RNA in situ)
- Erg (ETS transcription factor): (TS25, immunohistochemistry) PMID:21060730
- Etv1 (ets variant 1): (TS25, RNA in situ)
- Fgf9 (fibroblast growth factor 9): (TS25, RNA in situ)
- Foxf1 (forkhead box F1): (TS25, RNA in situ)
- Frzb (frizzled-related protein): (TS25, RNA in situ)
- Fzd1 (frizzled class receptor 1): (TS27, RT-PCR) PMID:16378759
- Fzd7 (frizzled class receptor 7): (TS25, RNA in situ); (TS27, RT-PCR) PMID:16378759
- Gata2 (GATA binding protein 2): (TS25, RNA in situ)
- Grhl2 (grainyhead like transcription factor 2): (TS25, RNA in situ)
- Hdac1 (histone deacetylase 1): (TS25, RNA in situ) PMID:26283270
- Hoxa13 (homeobox A13): (TS25, RT-PCR) PMID:10210434; (TS27, RT-PCR) PMID:10210434
- Hoxd10 (homeobox D10): (TS26, RNA in situ) PMID:9733096
- Hoxd13 (homeobox D13): (TS27, RNA in situ) PMID:7490883; (TS25, RT-PCR) PMID:10210434; 1 more
- Igfbp6 (insulin-like growth factor binding protein 6): (TS27, RT-PCR) PMID:15906375; (TS27, RNA in situ) PMID:15906375
- Ihh (Indian hedgehog): (TS27, RT-PCR) PMID:25362352
- Ilf3 (interleukin enhancer binding factor 3): (TS25, RNA in situ)
- Itga3 (integrin alpha 3): (TS25, RNA in situ)
- Itga4 (integrin alpha 4): (TS25, RNA in situ)
- Itga6 (integrin alpha 6): (TS25, RNA in situ)
- Kdm1a (lysine (K)-specific demethylase 1A): (TS25, RNA in situ); (TS26, RNA in situ); 2 more
- Kremen1 (kringle containing transmembrane protein 1): (TS25, RNA in situ)
- Krt14 (keratin 14): (TS25, RNA in situ)
- Krt20 (keratin 20): (TS25, RNA in situ)
- Krt5 (keratin 5): (TS27, immunohistochemistry) PMID:23620512
- Krt7 (keratin 7): (TS25, RNA in situ)
- Krt8 (keratin 8): (TS27, immunohistochemistry) PMID:23620512
- Lef1 (lymphoid enhancer binding factor 1): (TS25, RNA in situ); (TS27, RT-PCR) PMID:16378759
- Lrp5 (low density lipoprotein receptor-related protein 5): (TS25, RNA in situ); (TS27, RT-PCR) PMID:16378759
- Mbd2 (methyl-CpG binding domain protein 2): (TS24, RNA in situ); (TS25, RNA in situ); 1 more
- Mbd4 (methyl-CpG binding domain protein 4): (TS25, RNA in situ) PMID:23920106
- Mif (macrophage migration inhibitory factor (glycosylation-inhibiting factor)): (TS25, RNA in situ)
- Mki67 (antigen identified by monoclonal antibody Ki 67): (TS26, immunohistochemistry) PMID:25261715
- Nkd1 (naked cuticle 1): (TS27, RT-PCR) PMID:16378759
- Nkx3-1 (NK3 homeobox 1): (TS25, RNA in situ); (TS25, RNA in situ) PMID:23396188; 5 more
- Notch1 (notch 1): (TS25, immunohistochemistry) PMID:21624358; (TS26, immunohistochemistry) PMID:21624358
- Pdgfrb (platelet derived growth factor receptor, beta polypeptide): (TS25, RNA in situ)
- Pelo (pelota mRNA surveillance and ribosome rescue factor): (TS25, RNA in situ)
- Ptch1 (patched 1): (TS27, RNA in situ) PMID:15906375
- Ptk2 (PTK2 protein tyrosine kinase 2): (TS25, RNA in situ)
- Rac1 (Rac family small GTPase 1): (TS25, RNA in situ)
- Rhoa (ras homolog family member A): (TS27, RT-PCR) PMID:16378759
- Rnf187 (ring finger protein 187): (TS25, RNA in situ)
- Ror1 (receptor tyrosine kinase-like orphan receptor 1): (TS25, RNA in situ)
- Ror2 (receptor tyrosine kinase-like orphan receptor 2): (TS25, RNA in situ)
- Rspo4 (R-spondin 4): (TS25, RNA in situ)
- Sfrp1 (secreted frizzled-related protein 1): (TS27, knock-in reporter) PMID:18371946
- Sfrp2 (secreted frizzled-related protein 2): (TS27, immunohistochemistry) PMID:16378759; (TS27, RT-PCR) PMID:16378759; 1 more
- Shh (sonic hedgehog signaling molecule): (TS27, RT-PCR) PMID:25362352
- Snai1 (snail family zinc finger 1): (TS25, RNA in situ)
- Snai2 (snail family zinc finger 2): (TS25, RNA in situ)
- Snai3 (snail family zinc finger 3): (TS25, RNA in situ)
- Sox9 (SRY (sex determining region Y)-box 9): (TS26, immunohistochemistry) PMID:25261715; (TS26, RNA in situ) PMID:25261715
- Sparcl1 (SPARC-like 1): (TS26, RT-PCR) PMID:22927397; (TS25, immunohistochemistry) PMID:22927397; 2 more
- Srd5a2 (steroid 5 alpha-reductase 2): (TS25, RNA in situ)
- Tdg (thymine DNA glycosylase): (TS25, RNA in situ) PMID:23920106
- Tet3 (tet methylcytosine dioxygenase 3): (TS25, RNA in situ) PMID:23920106
- Tjp2 (tight junction protein 2): (TS27, RNA in situ)
- Tmprss2 (transmembrane protease, serine 2): (TS25, RNA in situ)
- Trp63 (transformation related protein 63): (TS26, immunohistochemistry) PMID:12941620; (TS26, immunohistochemistry) PMID:24503032; 1 more
- Twist2 (twist basic helix-loop-helix transcription factor 2): (TS25, RNA in situ); (TS24, RNA in situ)
- Ung (uracil DNA glycosylase): (TS25, RNA in situ) PMID:23920106
- Wdr77 (WD repeat domain 77): (TS25, RNA in situ)
- Wif1 (Wnt inhibitory factor 1): (TS25, RNA in situ); (TS26, knock-in reporter) PMID:23087175; 1 more
- Wnt10a (WNT family member 10A): (TS25, RNA in situ)
- Wnt10b (WNT family member 10B): (TS25, RNA in situ); (TS27, RNA in situ); 3 more
- Wnt11 (WNT family member 11): (TS27, RT-PCR) PMID:16378759
- Wnt2 (WNT family member 2): (TS25, RNA in situ)
- Wnt3a (WNT family member 3A): (TS25, RNA in situ)
- Wnt4 (WNT family member 4): (TS25, RNA in situ); (TS27, RT-PCR) PMID:16378759
- Wnt5a (WNT family member 5A): (TS25, RNA in situ); (TS25, RNA in situ) PMID:18804104
- Wnt5b (WNT family member 5B): (TS25, RNA in situ)
- Wnt6 (WNT family member 6): (TS25, RNA in situ)
- Wnt7b (WNT family member 7B): (TS25, RNA in situ)
- Wnt9a (WNT family member 9A): (TS25, RNA in situ)
- Wt1 (WT1 transcription factor): (TS25, RNA in situ)
- Zeb2 (zinc finger E-box binding homeobox 2): (TS25, RNA in situ)

Further genes annotated to more specific terms (60):
Ackr4, Adgrb2, Adipor2, Aicda, Aldh1a1, Aldh1a2, Aldh1a3, Apobec3, Atp8a1, Brd2, Celsr2, Chd2, Col1a1, Col1a2, Esrra, Foxa1, Fzd10, Fzd6, Gsk3b, Hdac2, Hdac3, Hs6st1, Hs6st2, Itln1, Lmbr1l,
Lmo4, Lrp6, Mapkapk2, Mlh1, Msh2, Ncoa4, Pcdh1, Pms2, Ppm1f, Ppm1g, Psca, Rdh10, Rgs2, Rspo1, Rspo3, Sema3c, Slc18a1, Slc7a8, Smug1, Sprr1a, Sstr1, Stk16, Sulf1, Tet1, Tet2,
Tgfb1, Tgfbr1, Tmprss13, Tspo, Tubg1, Tubg2, Txnl1, Wnt16, Wnt2b, Wnt8a

Identifier: EMAPA:36141
Parent terms: is a male accessory gland; part of lower urogenital tract of male
Child terms with annotated genes: peri-prostatic mesenchyme (60); prostate epithelium (112); prostate stroma (7); anterior prostate bud (4); dorsal prostate bud (5); ventral prostate bud (6); lateral prostate bud (5)
